Organism: Homo sapiens
Source: Harmonizome dataset GO Biological Process Annotations 2023
Set type: biological process
Association: gene-biological process associations from curated gene annotations
Measurement: association by literature curation

Genes (9):
APOH, F11, FGA, FGB, FGG, KLKB1, PGK1, PLAT, PLAU

Set: plasminogen activation
The process in which inactive plasminogen is processed to active plasmin. This process includes cleavage at an internal Arg-Val site to form an N-terminal A-chain and C-terminal B-chain held together by a disulfide bond, and can include further proteolytic cleavage events to remove the preactivation peptide. (Gene Ontology, GO_0031639)
Link: http://amigo.geneontology.org/amigo/term/GO_0031639
